Gene list: lymphoid cell
Species: Homo sapiens
Database: Harmonizome dataset TISSUES Curated Tissue Protein Expression Evidence Scores
Description: Any of the cells responsible for the production of immunity mediated by cells or antibodies and including lymphocytes, lymphoblasts, and plasma cells. Cells derived from stem cells of the lymphoid lineage: large and small lymphocytes, plasma cells. (BRENDA Tissue and Enzyme Source Ontology, BTO_0001096)
Set type: tissue
Association: protein-tissue associations by integrating evidence from manual literature curation
Measurement: association by literature curation

Genes (1012):
A1BG, A2M, AAK1, ABCB10, ABCB9, ABI1, ABI3, ACAN, ACE, ACIN1, ACTG1, ACTN4, ACTR3, ADAMDEC1, ADAMTS13, ADAMTSL4, ADGRF5, ADGRG6, ADGRL4, ADH5, ADRA1A, AFM, AGT, AGTR1, AHCTF1,
AHNAK, AHSG, AICDA, AIF1, AIP, ALCAM, ALDH5A1, ALDH6A1, ALMS1, ALOX12B, AMBP, ANGPTL3, ANGPTL6, ANK1, ANPEP, AOC3, AP1M1, AP2B1, AP4S1, APAF1, APBB1IP, APC, APCS, APMAP, APOA2,
APOB, APOC4, APOD, APOF, APOH, APOL1, APOM, APP, ARHGAP45, ARHGDIA, ARHGDIB, ARHGEF1, ARHGEF39, ARSA, ASAH1, ASGR2, ATP13A1, ATP6V1H, ATR, ATRN, ATXN7, AXIN2, AZGP1, B2M, B3GNT1,
BAG1, BAG6, BAK1, BANK1, BAP1, BARD1, BAX, BCAM, BCAP31, BCHE, BCL2A1, BCLAF1, BEND5, BIK, BIN1, BIN2, BLM, BLNK, BMF, BNIP3, BPNT1, BRD2, BRD7, BRD8, BST1,
BTD, BTRC, C1QA, C1R, C1RL, C1S, C2, C2CD3, C3, C4A, C4B, C4BPA, C4BPB, C5, C6, C7, C8A, C8B, C9, C9orf78, CA11, CACNA2D1, CAP1, CAPZA1, CASP10,
CASP3, CASP6, CASP7, CASP8, CASP8AP2, CASP9, CAVIN2, CCDC86, CCHCR1, CCL3, CCL3L1, CCL4, CCL4L1, CCNE2, CCNG2, CCNK, CCNO, CCNQ, CCNY, CCP110, CCT6A, CD109, CD14, CD163, CD19,
CD1A, CD226, CD244, CD27, CD28, CD2BP2, CD38, CD44, CD47, CD48, CD5, CD59, CD70, CD74, CD82, CD83, CD8B, CD99, CD99L2, CDCA4, CDH13, CDH5, CDH6, CDHR5, CDK5RAP2,
CDX2, CEACAM1, CEBPG, CEP131, CEP135, CEP164, CEP192, CEP290, CEP350, CEP41, CEP43, CEP57, CEP63, CEP68, CEP70, CEP72, CEP76, CEP78, CETP, CFAP95, CFB, CFH, CFHR1, CFI, CFL1,
CFLAR, CFP, CHAF1B, CHAT, CHD2, CHEK2, CHKB, CHL1, CHMP4A, CHST15, CHST7, CHUK, CLASP2, CLEC12A, CLEC2D, CLEC3B, CLECL1, CLU, CMC4, CNDP1, CNNM2, CNTN1, CNTN2, CNTN3, CNTN4,
COG4, COL6A3, COPZ2, CORO1A, COX4I1, COX6B1, CP, CPB2, CPN2, CPNE9, CPQ, CPTP, CR2, CRACR2B, CRLF2, CRLF3, CRNKL1, CROCC, CSF1, CSF1R, CSPG4, CTBP1, CTBP2, CTLA4, CTR9,
CTSD, CTSL, CWC27, CXCR4, CXCR5, DAXX, DAZAP2, DBH, DCAF1, DCAF6, DEFB1, DEFB106A, DEFB106B, DEFB118, DEFB119, DEFB125, DEFB127, DGKA, DGLUCY, DGUOK, DLGAP5, DMTN, DNAAF10, DNAJC17, DOCK2,
DOK3, DOK4, DPEP2, DPP4, DRAP1, DRP2, DSC2, DSG2, DUSP2, DUT, E2F3, E2F5, EAF2, EBI3, ECM1, ECPAS, EDC4, EDRF1, EEF1D, EFCAB11, EFNA4, EGR3, EIF4A3, EIF5B, ENAH,
ENO1, ENPEP, ENSA, ENTPD5, EPB41L2, EPHX2, EPN1, ERAP2, ERBIN, EVL, EXOSC10, EXOSC5, F11, F12, F13A1, F13B, F2, F5, F8, FAAP100, FAF2, FAHD2A, FANCA, FANCD2, FAP,
FAS, FASTK, FAT1, FAT2, FBXO44, FCER2, FCGBP, FCGR2B, FCGR2C, FCMR, FCN2, FCN3, FETUB, FGA, FGB, FGFBP2, FGFR1, FGG, FGL2, FKBP4, FLNA, FLT3, FLT4, FLVCR1, FMNL1,
FN1, FNBP1, FOLR1, FOXM1, FPGS, FREM2, FSTL1, FUCA2, FYN, G3BP1, G3BP2, GAA, GATA3, GBE1, GDE1, GIMAP5, GIT2, GLA, GLG1, GLRX5, GMPR2, GNL1, GNLY, GOLM1, GP1BB,
GPLD1, GPR132, GPSM1, GPSM2, GPSM3, GPX3, GRB2, GRM3, GSTM4, GTF2H2, GTF2H4, GUSB, GXYLT1, GZMA, GZMB, GZMK, H2AC20, H2BC21, HABP2, HACD3, HAUS2, HAUS4, HBB, HCK, HDAC1,
HDAC3, HDAC7, HDGF, HDGFL3, HEG1, HERC6, HGD, HGFAC, HIRIP3, HLA-DMB, HLA-DOB, HLA-DPB1, HLA-DQA1, HLA-DQB1, HLA-DQB3, HLA-DRA, HLA-DRB1, HLA-DRB5, HLX, HMGA1, HMGN1, HMGN2, HNRNPA1, HNRNPC, HNRNPD,
HNRNPU, HOPX, HP, HP1BP3, HPX, HRG, HSH2D, HSP90AA1, HSPA4, HSPA9, HSPG2, HUS1, HYAL1, HYOU1, IBTK, ICAM1, ICAM2, ICAM3, ICOSLG, IDS, IFI16, IFNA17, IFNA21, IFT81, IGBP1,
IGF2R, IGFALS, IGFBP3, IGFBP5, IGHA2, IGHG3, IGHM, IGKV5-2, IHH, IL10, IL12RB2, IL13, IL13RA1, IL17A, IL17RA, IL18BP, IL1R1, IL1R2, IL1RN, IL21R, IL23R, IL2RG, IL33R, IL37, IL6ST,
IL7R, ILF3, IMPDH2, ING4, INPP5D, IPO5, IRAK3, IRF2, ISG20, ITCH, ITGA1, ITGA2B, ITGAE, ITGB1, ITGB2, ITGB3, ITGB3BP, ITGB4, ITGB7, ITIH1, ITIH2, ITIH3, ITIH4, ITPR1, IWS1,
JAM2, JCHAIN, JPT1, JUN, KAT5, KBTBD8, KCNA3, KDM2A, KERA, KIAA0586, KIF2C, KIF4A, KIR2DL1, KIR2DL2, KIR2DL3, KIR2DS4, KIR3DL1, KIR3DL2, KIT, KLKB1, KNG1, KTN1, L1CAM, LAMA2, LAMB1,
LAMC1, LAMP1, LAMP2, LARP4B, LAT2, LCAT, LCK, LCN2, LCP1, LDHB, LDLR, LEPR, LGALS1, LGALS3BP, LIG1, LILRB1, LILRB5, LIPG, LMNB2, LPA, LPAR3, LPAR4, LPAR5, LPXN, LRCH3,
LRG1, LRR1, LRRFIP2, LSM14A, LSM7, LSP1, LTA4H, LTB, LUM, LYVE1, MACROD1, MAL, MALT1, MAN2A1, MAP2K1, MAP2K6, MAP3K2, MAP3K8, MAP4K5, MAPK14, MARCO, MASP1, MATR3, MBL2, MCM2,
MDGA1, MDH1, MDK, ME2, MECP2, MEGF8, MEMO1, MERTK, MFAP4, MIA2, MINPP1, MKKS, MKNK1, MMP9, MMRN1, MMRN2, MOSPD3, MPHOSPH6, MPHOSPH8, MPHOSPH9, MPIG6B, MPO, MRPL19, MRPS6, MS4A1,
MSC, MST1, MSX1, MTCP1, MTFP1, MTOR, MTREX, MX1, MYH9, MYO1F, MYO1G, MYO9B, N4BP2, NAIP, NCAM1, NCOA6, NCR2, NDFIP2, NECTIN1, NEIL3, NEK2, NELFE, NEO1, NFAM1, NFATC1,
NFATC3, NFATC4, NFIL3, NFKBID, NFKBIE, NHERF1, NIPA1, NIPA2, NKAP, NLK, NLRP1, NOP10, NOSIP, NOTCH2, NR1D2, NRCAM, NRL, NRP1, NRTN, NSFL1C, NTRK2, NUCKS1, NUMA1, NXF1, OAS1,
OFD1, OLFM1, OPRL1, OPTC, ORM1, ORM2, OSM, OTUD7B, OXA1L, PAMR1, PAPOLA, PARD6A, PARP3, PARP9, PCBP1, PCSK5, PCTP, PCYOX1, PDCL3, PDS5B, PFDN5, PGLYRP2, PGRMC1, PHF11, PI4KAP2,
PIAS1, PIAS2, PIAS4, PICK1, PIGR, PIP4P1, PKN2, PLA2G6, PLAGL2, PLCG1, PLCG2, PLD2, PLD4, PLEC, PLEK, PLEKHF2, PLSCR3, PLTP, PLXDC2, PLXNB1, PLXND1, PNN, POLE, PON1, PON3,
POSTN, POU2AF1, POU2F2, PPIG, PPIL2, PPM1J, PPP1R12A, PPP1R18, PPP1R8, PPP3R1, PRAF2, PREP, PRF1, PRG4, PRKAR1A, PRKCSH, PROC, PRORP, PROS1, PRPS1, PRRC2A, PSIP1, PSMA3, PSMB10, PSME3,
PTCRA, PTGDS, PTGES3, PTK2, PTN, PTPN11, PTPN2, PTPN7, PTPRC, PTPRCAP, PTPRF, PTPRG, PTPRJ, PTPRM, PTPRS, PTPRZ1, PUM3, PVR, PYM1, PZP, QSOX1, RAB30, RACK1, RALGPS2, RALY,
RAPH1, RASGRP1, RBM14, RBM17, RBM25, RBM4, RCC2, RCSD1, RDH14, RELB, REV1, RFX5, RFXANK, RFXAP, RGS1, RHOH, RINT1, RIPK3, RIPOR2, RNASE4, RNASEH2C, RNF19B, RNF41, RNPS1, RO60,
ROBO4, RPF1, RPIA, RPL28, RPL37A, RPL4, RPL7A, RPRD2, RPS11, RPS17, RPS21, RPS28, RPS3A, RPS6KA3, RRP36, RSL1D1, RTN4IP1, RUNX1, RUNX1T1, RYR3, S100A9, S1PR5, SAA4, SAE1, SAFB2,
SAMHD1, SASS6, SBF1, SC5D, SCAF11, SCYL3, SDCBP, SDCCAG8, SEBOX, SEC22C, SEC23A, SEC23B, SEC24A, SEC24B, SELENOH, SELL, SEMA4B, SEMA4D, SEPTIN1, SERPINA1, SERPINA10, SERPINA3, SERPINA4, SERPINA5, SERPINA6,
SERPINA7, SERPINC1, SERPIND1, SERPINF1, SERPINF2, SERPING1, SF1, SF3A1, SF3B2, SH2D2A, SH3BP1, SH3KBP1, SHBG, SHH, SIGLEC10, SIGMAR1, SIPA1, SIRPA, SIRPB1, SIRPG, SKAP2, SLAMF1, SLAMF8, SLBP, SLC35A2,
SLC3A2, SLC7A5, SLC7A7, SLF2, SLX1A, SMAD6, SMAP2, SMARCC2, SMC3, SMIM29, SNAP23, SNRNP200, SNRNP27, SNTB1, SOCS1, SOD3, SORL1, SORT1, SOX6, SP110, SP3, SPARCL1, SPIB, SPN, SQSTM1,
SRRM1, SRSF9, SSNA1, SSR1, SSRP1, ST6GALNAC4, STAM, STAMBP, STAMBPL1, STAP1, STAT1, STIM1, STK10, STK17B, STRIP1, STX5, SULT1A3, SULT1A4, SUN2, SUSD2, SUV39H1, SYK, SYNE3, SYNGR3, SYTL1,
TAPBP, TAS2R14, TASOR, TCEA1, TCF4, TCF7, TCFL5, TCL1A, TCN1, TESPA1, TF, TFAM, TFEB, TFPI, TFRC, TGFB1, THBS1, THNSL2, THOC1, THRAP3, THUMPD1, TIGAR, TIMMDC1, TIMP1, TLE5,
TLX1, TM9SF1, TMC6, TMEM126B, TMEM40, TMPO, TNC, TNFRSF10D, TNFRSF13B, TNFRSF18, TNFSF11, TNN, TNXB, TOMM40, TOP2B, TOR2A, TP73, TPD52L2, TPI1, TPP2, TPRG1L, TRAF2, TRAF3, TRAIP, TRIM21,
TRIM28, TRMO, TRMT2A, TRPV2, TSC1, TSC2, TSC22D3, TSPAN7, TTR, TYR, UBA52, UBA7, UBE2D2, UBQLN1, UBQLN2, UCP2, UGT2B10, URB1, USF2, USP14, USP4, UTP18, VAMP4, VAPA, VASN,
VCAM1, VCPKMT, VDAC1, VDAC2, VIM, VIPR2, VNN1, VNN2, VPS13A, VPS13B, VSIR, VWF, WAS, WBP1, WDFY4, WHR1, WIPF1, WIZ, XPA, XPNPEP1, XPR1, YIF1A, YWHAQ, ZBP1, ZBTB32,
ZC3H18, ZDHHC16, ZFP69B, ZFYVE19, ZKSCAN4, ZMPSTE24, ZNF148, ZNF20, ZNF43, ZNF581, ZNF688, ZNF837
